Organism: Homo sapiens
Source: miEAA, miRPathDB GO Biological process mature

microRNAs (1):
hsa-miR-323b-3p

microRNA set: purine ribonucleoside diphosphate catabolic process
